single-stranded telomeric DNA binding
Dictyostelium discoideum, Gene Ontology annotations

Binding to single-stranded telomere-associated DNA.

Identifier: GO:0043047
Synonyms: telomeric ssDNA binding
Parent terms: is a telomeric repeat DNA binding; is a sequence-specific single stranded DNA binding
Child terms with annotated genes: G-rich strand telomeric DNA binding (1)
Aspect: molecular function
Evidence codes: IBA biological aspect of ancestor; IEA electronic annotation

Genes annotated directly (3):
- rad50 (DNA recombination/repair protein): enables, IBA
- rfa1 (OB fold-containing protein, nucleic acid binding): enables, IBA
- DDB_G0286375 (hypothetical protein): enables, IEA
